# PF-06843195

Organism: Homo sapiens
Source: Probes & Drugs

Targets (5):
- MTOR (mechanistic target of rapamycin kinase): cellular pActivity 5.82
- PIK3CA (phosphatidylinositol-4,5-bisphosphate 3-kinase catalytic subunit alpha): inhibitor; biochemical pActivity 10.74; cellular pActivity 7.75
- PIK3CB (phosphatidylinositol-4,5-bisphosphate 3-kinase catalytic subunit beta): inhibitor; biochemical pActivity 8.7; cellular pActivity 6.44
- PIK3CD (phosphatidylinositol-4,5-bisphosphate 3-kinase catalytic subunit delta): inhibitor; biochemical pActivity 9.55; cellular pActivity 6.8
- PIK3R1 (phosphoinositide-3-kinase regulatory subunit 1): biochemical pActivity 8.7
